Organism: Homo sapiens
Source: miEAA, miRPathDB GO Cellular component mature

microRNAs (7):
hsa-miR-199a-5p hsa-miR-138-5p hsa-miR-124-3p hsa-miR-155-5p hsa-miR-30a-5p hsa-miR-615-3p hsa-miR-145-5p

microRNA set: catenin complex
